Organism: Homo sapiens
Source: ChEA3 tissue library, other lower GI
Content: genes co-expressed with the factor in samples of this tissue

Co-expressed genes (300):
PGGHG, TUBGCP6, GAK, TAF1C, ABHD17A, PFKL, MAPK8IP3, CCDC57, GBA2, CYTH2, FHIP1B, SNRNP70, DNM2, ARHGEF1, ATG4B, ACADVL, PABPN1, CDK5RAP3, STK25, STAT6, ZMIZ2, CCNL2, TMEM259, KAT2A, ACAP3,
UCKL1, EME2, ULK3, CDK10, NADK, HDAC10, WDR6, SPG7, PPP6R2, DOT1L, INO80E, MAN2C1, CLK2, MT-CO3, DENND4B, HDAC6, LLGL2, GIGYF1, TCIRG1, LENG8, CAPN15, SRRT, TRPM4, ENGASE, NXF1,
PLXNB1, NADSYN1, MLLT6, ATG16L2, FBXL6, NBEAL2, ANAPC2, HOOK2, TBC1D3L, LZTR1, MVP, TAOK2, RAB11FIP3, AKAP8L, PTPN18, INPP5E, PARP10, KIFC2, CPSF1, HIP1R, ANXA11, CHMP1A, RER1, PHYKPL, SGSM2,
MATCAP1, MKNK2, USF2, UPF1, FAM193B, ECHDC2, TRABD, PGAP6, GRK2, U2AF2, ENTPD6, EVL, SH2B1, PILRB, TSEN54, MBD6, DVL1, CSNK1D, SGSM3, ANO8, TBC1D9B, CORO7, NHSL3, FLOT1, TAFAZZIN,
AKAP17A, RHOT2, NIBAN2, SCRIB, DGKZ, MIGA2, TSC2, MICALL2, UBTF, SUPT5H, ARFGAP1, DDR1, DUS1L, MOGS, MIB2, FLII, SLC38A10, TTLL3, HGS, MYO15B, AKT1, DDX11, SLC12A7, AKAP8, LPIN3,
COG4, RGS11, SEMA4C, DHX16, TRAF4, UPK3BL1, CLCN7, SH3BP5L, GET4, MINK1, MAEA, PACS2, SPINT1, RANGAP1, ANKZF1, P4HB, EPS8L2, TYK2, SH3GLB2, MTA1, CSNK1E, BAG6, ILF3, TMEM94, ELMO3,
KMT2B, MAVS, MAFK, GORASP1, DNAJC5, RABL6, CTDSP1, DAZAP1, SDF4, TEPSIN, PKP3, EIF4H, CEP170B, MAP3K11, ZNF335, INPPL1, GRIPAP1, COL18A1, TRIP10, SBF1, ATAD3B, VARS2, SELENOO, ATXN7L3, FZR1,
NSUN5P1, LAMA5, DGKQ, RALGDS, DDX39B, CYTH1, PTOV1, PLA2G6, AP1G2, UBA7, WDR90, D2HGDH, MT-CYB, HNRNPF, LRRC75B, PNPLA2, NAA40, ACTR1B, GMIP, FBRS, DPH7, CTSZ, BTBD6, FRMD8, ZBTB7B,
EZR, SRRM2, PTBP1, ADAM15, RPL3, FASTK, UBE2G2, FKBP8, ARHGAP27, TAGLN2, TMEM184A, NFE2L1, MYO19, RNF220, TBCD, CHKB, NPEPL1, OGFR, AC096582.9, RNF44, RGL2, PRKD2, MLXIP, EMC10, WASH7P,
SLC12A9, PRKCD, CDK9, PKD1P1, PPP1R12C, DCAF11, INF2, GGA1, FHIP2B, PKD1, IRF3, TNFRSF14, MT-CO1, ARHGEF16, LAD1, PDXK, THOP1, PLEKHG5, PTPN6, PPIL2, RASAL3, ANKRD9, TBC1D10C, MGAT4B, UBALD2,
MEGF6, MICAL1, GRAMD4, BSDC1, CIRBP, BRD2, PLXNB2, MAP2K3, TRAF7, CHTF18, LEMD2, UNC93B1, MYO1C, PXN, RNF40, SF1, TPRN, PPP4C, SREBF1, ACO2, SSH3, ZNF692, TSPAN17, FLCN, NDOR1,
TRAPPC14, CAPN1, EHBP1L1, SRC, BAIAP2L2, SAFB2, CROCC, REXO1, FAM156B, NPIPA1, NFATC2IP, HECTD3, SUGP2, AP5Z1, EXOC7, TTC7A, URGCP, ZNF783, SOX13, SEMA4B, RASSF4, ARF1, RPS6KA1, SLC25A28, MAST2

Transcription factor: ZNF276 (zinc finger protein 276)
